Alkekengi officinarum var. franchetii: curated Gene Ontology annotations
Source: UniProt-GOA
Evidence codes: TAS traceable author statement

ferredoxin metabolic process (biological process, GO:0006124)
- P83524 (Ferredoxin): involved in, TAS PMID:9862138

chloroplast (cellular component, GO:0009507)
- P83524: located in, TAS PMID:9862138

electron transfer activity (molecular function, GO:0009055)
- P83524: enables, TAS PMID:9862138

ferrous iron binding (molecular function, GO:0008198)
- P83524: enables, TAS PMID:9862138
